Organism: Homo sapiens
Source: Alliance of Genome Resources disease annotations
Evidence codes: IAGP association of genotype and phenotype

Associated genes (1):
- ADK: implicated, IAGP

Disease: hypermethioninemia due to adenosine kinase deficiency
A hypermethioninemia characterized by autosomal recessive inheritance of developmental delay, early-onset seizures, mild dysmorphic features, and characteristic biochemical anomalies, including persistent hypermethioninemia that has material basis in homozygous mutation in the ADK gene on chromosome 10q22.
Identifier: DOID:0111038
Synonyms: ADENOSINE KINASE DEFICIENCY; ADK hypermethioninemia; ADK-related condition; autosomal recessive mental retardation 8; hypermethioninemia encephalopathy due to adenosine kinase deficiency; hypermethioninemia encephalopathy due to ADK deficiency
Parent terms: is a hypermethioninemia; is a intellectual disability; is a visual epilepsy; is a Developmental Disabilities
